GO term: cristae formation
Species: Drosophila melanogaster
Database: Gene Ontology annotations
Description: The assembly of cristae, the inwards folds of the inner mitochondrial membrane.
Identifier: GO:0042407
Parent terms: is a inner mitochondrial membrane organization
Aspect: biological process
Evidence codes: IBA biological aspect of ancestor; IEA electronic annotation; IGI genetic interaction; IMP mutant phenotype; ISS sequence or structural similarity; NAS non-traceable author statement

Genes annotated directly (9):
- CG12479 (uncharacterized protein): involved in, NAS PMID:38253420; ISS
- CG13564 (uncharacterized protein): involved in, NAS PMID:38253420; ISS
- CG41128 (uncharacterized protein): involved in, IMP PMID:38253420; NAS PMID:38253420
- CG8531 (uncharacterized protein): involved in, ISS; IBA
- Chchd3 (Coiled-coil-helix-coiled-coil-helix domain containing 3): involved in, IMP PMID:27317679; NAS PMID:38253420
- Mic26-27 (MICOS subunit 26/27): involved in, NAS PMID:38253420; IEA; IBA
- Mitofilin (mitofilin): involved in, NAS PMID:38253420; IBA
- Opa1 (Optic atrophy 1): involved in, IGI with Adck1 PMID:31125351; ISS
- QIL1 (QIL1): involved in, IMP PMID:25997101; NAS PMID:38253420; IBA

Genes annotated directly: involved in, IBA (4):
CG14929, CG15296, CG43328, CG43327

Complexes and other annotated entities (3):
- MICOS mitochondrial contact site and cristae organizing system complex, MIC10C variant: involved in, NAS PMID:38253420
- MICOS mitochondrial contact site and cristae organizing system complex, MIC10B variant: involved in, NAS PMID:38253420
- MICOS mitochondrial contact site and cristae organizing system complex, MIC10A variant: involved in, NAS PMID:38253420
